spliceosomal complex
Sus scrofa, Gene Ontology annotations

Any of a series of ribonucleoprotein complexes that contain snRNA(s) and small nuclear ribonucleoproteins (snRNPs), and are formed sequentially during the spliceosomal splicing of one or more substrate RNAs, and which also contain the RNA substrate(s) from the initial target RNAs of splicing, the splicing intermediate RNA(s), to the final RNA products. During cis-splicing, the initial target RNA is a single, contiguous RNA transcript, whether mRNA, snoRNA, etc., and the released products are a spliced RNA and an excised intron, generally as a lariat structure. During trans-splicing, there are two initial substrate RNAs, the spliced leader RNA and a pre-mRNA.

Identifier: GO:0005681
Synonyms: spliceosome complex
Parent terms: is a nuclear protein-containing complex; is a ribonucleoprotein complex
Child terms with annotated genes: U2-type spliceosomal complex (94); U12-type spliceosomal complex (53); supraspliceosomal complex (2); prespliceosome (17); precatalytic spliceosome (60); catalytic step 1 spliceosome (55); catalytic step 2 spliceosome (93); post-mRNA release spliceosomal complex (26); post-spliceosomal complex (30)
Aspect: cellular component
Evidence codes: IBA biological aspect of ancestor; IEA electronic annotation; ISS sequence or structural similarity

Genes annotated directly (3):
- DDX41 (DEAD-box helicase 41): colocalizes with, IEA | part of, IBA
- KHDC4 (KH domain containing 4, pre-mRNA splicing factor): colocalizes with, IBA; IEA
- TFIP11 (tuftelin interacting protein 11): part of, ISS; IEA

Genes annotated directly: part of, IBA (22):
A0A287B7S8, A0A8D1E2B2, A0A8W4FAS7, A0A8W4FBW1, C9orf78, CDC5L, CEP97, CLNS1A, DAZAP1, DHX32, DHX40, DNAJC17, DQX1, K7GSY4, LOC100738508, NCL, RBM3, RBMX, TRA2A, U2AF1, U2AF1L4, ZRSR2

Genes annotated directly: part of, IEA (84):
A0A287AZB7 API5 AQR BCAS2 BCLAF3 BUD13 CASC3 CDC40 CIRSR CRNKL1 CWC15 CWC22 CWC25 CWC27 CWF19L2 DDX23 DHX16 DHX8 EFTUD2 EIF4A3 GEMIN2 HNRNPA1 ISY1 KIN LOC100624586
LSM2 LSM3 LSM4 LSM5 NKAP PDCD7 PHF5A PPIL1 PPIL2 PPIL4 PPWD1 PRKRIP1 PRPF18 PRPF19 PRPF3 PRPF31 PRPF4 PRPF6 PRPF8 PTBP2 RBM17 RBM42 RBM8A RBMX2 SART1
SCNM1 SF3A1 SF3A2 SF3A3 SF3B2 SF3B3 SF3B4 SF3B5 SF3B6 SNRNP27 SNRNP35 SNRNP40 SNRNP48 SNRNP70 SNRPA SNRPD1 SNRPD3 SNRPE SNRPF SNRPG SNW1 SRRM2 SRSF2 SYF2 U2AF2
USP39 WBP4 WDR70 WDR83 XAB2 YJU2 ZMAT2 ZMAT5 ZNF830

Genes annotated directly: part of, IBA; IEA (12):
- CACTIN (cactin, spliceosome C complex subunit)
- DHX15 (DEAH-box helicase 15)
- DHX38 (DEAH-box helicase 38)
- FAM32A (family with sequence similarity 32 member A)
- GPKOW (G-patch domain and KOW motifs)
- MAGOH (mago homolog, exon junction complex subunit)
- MAGOHB (mago homolog B, exon junction complex subunit)
- SLU7 (SLU7 homolog, splicing factor)
- SNIP1 (Smad nuclear interacting protein 1)
- SNRPA1 (small nuclear ribonucleoprotein polypeptide A')
- SRRM1 (serine and arginine repetitive matrix 1)
- TXNL4A (thioredoxin like 4A)

Further genes annotated to more specific terms (57):
PNN, A0A287BM93, ZCCHC8, PRP4K, GCFC2, DDX42, HNRNPA3, DHX35, RBM44, HNRNPH1, A0A8W4FKH1, RBM48, SNRPD2, ADAR, A0A287B004, PRPF38B, LOC100739490, LUC7L3, CENATAC, F1SA35, SF3B1, MTREX, A0A8W4FCQ0, PRPF39, YBX1,
A0A5G2QMF2, CWF19L1, RBM41, SDE2, SNRNP25, GPATCH1, A0A8W4FHW6, LSM7, PPIL3, A0A287AJR4, SNRPC, RNPC3, ESS2, LUC7L2, SMU1, UPF1, SNRPN, PRPF40B, A0A287BAW7, A0A5G2QJP9, LUC7L, A0A4X1VV07, PABPC1, IK, RALY,
MFAP1, FRG1, LOC102165761, A0A8W4FPE7, A0A8W4FJN0, HTATSF1, ZCRB1
